# Manchette

Organism: Homo sapiens
Source: Harmonizome dataset COMPARTMENTS Text-mining Protein Localization Evidence Scores 2025
Set type: cellular component
Association: protein-cellular component associations from automated text-mining of biomedical literature
Measurement: association by text-mining

A conical shaped array of microtubules that completely covers the nucleus of a spermatid, thought to be involved in sperm head elongation. (Gene Ontology, GO_0002177)

Genes (948):
SPAG4, RIMBP3, CCDC42, SUN3, ODF1, SUN5, LRGUK, SPEF2, HOOK1, PACRG, DPY19L2, SEPTIN12, KATNB1, IFT20, MORN3, SPAG17, IFT88, AXDND1, PPP1R42, MEIG1, WBP2NL, TMCO5A, SPACA1, GOPC, SPAG6,
CCDC181, KIF3A, TUBD1, AKAP4, CFAP69, DRC9, CCDC38, SPATA6, CNTROB, CFAP43, KIF27, SPEM1, TTC21A, TBC1D21, CIMAP1A, SPATA16, TNP1, PLCZ1, KIFC1, NME9, QRICH2, CFAP70, MNS1, PMFBP1, IFT27,
ZPBP, DNAH1, CFAP58, SUN1, AKAP3, HOOK2, CFAP221, SPATC1L, IFT140, RSPH6A, KATNBL1, IQCN, ACTL7A, KIF3B, PRM2, RANBP17, IFT81, CFAP44, KATNA1, CYLC2, DRC7, TENT5C, IFT74, DNAH17, CEP131,
TNP2, CCIN, CCDC182, IFT25, SYNE1, SUN2, SYNE3, SEPTIN4, H1-7, MAST2, TSSK4, LRRC46, CLIP1, AGBL5, KIF17, MYO5A, TTC29, PSMC3, TSGA10, DNALI1, RSPH9, AGFG1, EQTN, CFAP251, HIPK4,
KATNAL2, CCDC146, DRC5, OAZ3, TMCO2, CFAP61, WDR64, CFAP73, CFAP52, SEPTIN14, STRBP, CETN1, ACR, CFAP47, SSMEM1, CFAP54, RSPH1, ODF2, KRT9, DNAJB13, CIB4, DNAH2, ACRBP, RNF19A, CABYR,
FABP9, CEP112, KRT5, PFN3, TEX13A, CNTLN, FSIP2, PICK1, TSSK6, FSCN3, STRA8, STK36, WDR87, SPATA20, TTLL9, IZUMO1, PFN4, TCP11, VPS54, TRIP11, UBQLN1, DNAI2, SEPTIN1, DCAF17, CFAP97D1,
CYLC1, DRC2, IQCF1, KATNAL1, DNAH6, ACTL9, DLEC1, CCDC62, FAM170B, SEPTIN7, KASH5, TCFL5, EFCAB11, SPACA5B, ADGB, GSTO2, NME5, SPAG16, PCSK4, SPATA6L, CEP135, RSPH3, CCDC183, ACTRT1, PPP1R7,
BRDT, SYCP3, ACTRT3, SERPINE2, KNCN, MMP1, TEKT2, CFAP119, AGTPBP1, RAB10, STK33, GATD3, WDR19, KIF9, IQUB, SPATA46, IFT172, ARMC2, WBP2, NUP62, RSPH4A, CATSPER1, MYRIP, RFX2, PRSS37,
MAPRE3, TXNDC8, PATE4, DRC4, TMPRSS12, POC1B, TUBE1, EPS8, CAPZA3, DNAH10, ZPBP2, ROPN1, TTLL1, CCDC39, ODAD1, CFAP91, SLC22A14, TANGO6, LZTFL1, GUK1, TTC21B, TRIM60, ARL3, TMF1, CCDC63,
SMCP, IFT22, ACTRT2, UBTD2, CCDC40, SLC71A1, IFT52, HOOK3, RAB27A, HCLS1, SPINK2, CTTN, CALM3, TENT5B, CDC42EP5, MYCBPAP, HYDIN, ZNF282, KIF3C, TDRD15, FER, NRDC, C1D, CALML4, CALML6,
CALML5, CALML3, DPY19L3, DNAI3, LRRC3B, PLEC, CFAP100, TOR1AIP1, ANKRD9, TPPP2, LRRC17, PALLD, SYNE4, CFAP53, CFAP65, TSSK1B, IFT57, DNAH7, CSNK2A2, TDRD1, CEP128, DRC3, PDLIM1, RAB8B, SPESP1,
MAP7, FAM221B, CCT3, SEPTIN10, GAPDHS, MYH14, EFHC1, LRRC23, DRC8, NDC1, DNAI1, SEPTIN6, IFT43, DRC1, ROPN1L, ENKUR, GBA2, CATSPERD, TBCA, PRSS55, EML5, GALNT3, NECTIN3, ATG7, MRPL30,
GAPDH, CEP63, ICA1L, RPAIN, ADAD1, CCDC192, CRISP2, DYNC1H1, UBQLNL, CEP78, SMAP2, RAB5C, CFAP92, NME8, CNTRL, DZIP1, AGBL4, KIFAP3, CCDC172, M1AP, DNAH11, TBC1D20, GOLGA3, POC5, USP6,
MCIDAS, TSSK3, LMNB1, TTLL10, H1-6, WDR35, TEX12, ZNRF4, GMCL1, GOLGA2, ESPN, RAB27B, TSKS, ADGRG2, FBXL13, TEX13D, KSR2, PMIS2, DDX4, GALNTL5, CATSPER3, DMRT1, SLC26A8, CDC16, FNDC8,
ANLN, NR6A1, RAI14, HORMAD1, CCT5, BTBD18, RAB2A, TDRD12, PXDNL, HMGB4, SYCP1, ZC2HC1B, TSSK2, SASS6, DNAH8, FSCB, CREM, CEP170, PSMA8, PLK4, POC1A, UBR7, TEX38, DNAH5, KIF2A,
TXNDC2, HENMT1, OR52M1, CENPE, PALD1, SH3D19, H2AC20, SEPTIN9, H2AC19, CCT4, FBF1, PXDN, MYO7A, CATSPERZ, CNOT7, SPATC1, CEP76, TBC1D9, TMEM202, LBR, PPP1CA, CDC42, CSNK2A2IP, TBC1D10C, CIMIP4,
CLIP2, PIWIL1, FAM170A, CABS1, PCNT, KIF2B, SPATA33, DYNLL2, SPATA19, ARMC12, SPATA3, PP2D1, DCST2, CCP110, SELENBP1, LYZL4, RIMBP3B, DCTN2, TCP1, ILDR2, SYNE2, SPECC1L, VPS25, CCDC33, CCT7,
FHL5, SOX30, KIF15, CAMK4, ZGLP1, CATSPER2, FOXJ1, SOX14, PSME4, TENT5A, FAM161A, CFAP206, DNHD1, ENO4, CFAP74, VDAC3, HIPK1, ARL13B, NXF2, PPP3CC, NXF2B, CEP290, PSMA6, TEKT4, H2AC1,
CATSPERB, RAB39A, ANKRD34C, ADAD2, ODF4, SPAM1, CNPPD1, OR4D1, ILDR1, CCT8, UBE2B, SYNJ1, CPXM2, SPATA4, LRCH3, TUBB2A, RIMBP3C, KIFC3, NPIPB12, MARCHF7, DYNLL1, HHATL, RHPN1, HORMAD2, JAM3,
PIWIL2, FSIP1, GOLGA1, UBE2K, HIPK3, RPS27, TUBB, ACTL7B, NDEL1, SPDYC, ACTBL2, CCDC87, TTLL7, MORN5, CFTR, MROH7, CNBD2, BNC1, ITPRID1, TDRD7, SCP2D1, TEX11, DEUP1, BPIFA3, TGOLN2,
CBY1, CAPN7, CCDC136, RAB13, TUBB4B, SNAPIN, H2BC1, PRSS21, WDR49, CSPP1, ZNF700, USP26, MARCHF10, TDRD6, CPQ, TDRD5, CEP192, RFX4, CALR3, PDE4D, ARMC3, NIN, KIFBP, KISS1R, DYNLT1,
NUDC, RGPD6, CRISP1, FSCN2, CEP164, ZMYM2, NECTIN2, COPS5, CAMSAP1, CCT2, ACTR3, ANKRD7, HEATR9, FBXO47, ODAD2, TMEM95, DNAH9, HSPA2, SPACA4, ZMYM3, PPP1CB, TGM4, KDM3A, HSPA1L, TEKT1,
KLHL10, OR7A5, SCAMP2, RAB1A, ADAM2, MGAT4D, TULP3, GOLPH3, STX2, EFCAB9, PIWIL4, DYNLT2, PRSS54, UBE2S, ASPM, HSP90AA1, KLHL26, H2BC21, NUP62CL, H4C7, SGO2, DCTN1, TBC1D2, PPP3R2, CCT6B,
SPACA7, DYNAP, NBPF11, RIMS1, NPIPB5, RAB2B, SPPL2C, VCP, RIBC1, HSF2, AK7, B3GNT9, HSP90AB1, AURKC, ZP3, H4C15, RNF39, UBQLN3, BBS4, TMOD4, SCIN, SCAMP1, TMED4, GLRX3, SLC9C1,
SPAST, ARL2BP, KIF2C, PFN2, TRA2B, GTSF1L, TBL1X, RAB12, ITIH2, H1-0, CCDC116, CEP295, PRKACB, RAB3C, H3-4, DUSP21, CATSPER4, BBS2, NUP210, NPIPB13, SPMAP2, SPATA1, CEP19, MYO6, RANGAP1,
GSN, VPS13D, ZNF729, SEPTIN5, CAMSAP2, RSPH10B, RNF17, SUMO1, SOX9, DAZL, PLCG1, CABCOCO1, PFN1, MAPT, SPANXA1, KCNU1, PRKACG, USP14, CDY2B, UBA1, PRKCA, CFL2, DNAAF11, TGIF2LY, TEKT3,
TOPAZ1, RTTN, ATG2A, PAFAH1B1, CPAP, RBL2, IZUMO3, DCST1, RPL37, LHX9, AREG, TXN2, FIGN, IFT46, NUP210L, SEPTIN11, ANKH, ART3, MAP4, PEBP1, NPIPB4, SYCP2, SRSF4, SPANXA2, WTIP,
SPACA5, DNAJB6, CT55, AFDN, CUL4A, CEP97, WASL, MIB1, DEFB124, RAP1A, OVOL1, TRIM37, SHKBP1, STIL, DRC10, EMD, WDR93, PACRGL, TTLL3, PRDM14, PCDH10, SPATA22, GLB1L2, TBX4, HID1,
BASP1, RAB17, DNAAF1, CACNA2D2, H3-7, IFT122, ACTN4, ODAD3, PRKN, TMEM263, LYZL6, IQCB1, RNF41, AKAP14, FBXO24, DMRT2, SYCE3, MYL6, WDR62, ARF3, DES, H2AB1, DDX25, KIF11, PPP1CC,
IFT80, DAZ4, ADAMTSL4-AS2, VPS72, TTL, MKS1, CFAP157, CETN2, NME2, CAGE1, MAD2L1, MAP1LC3B, HSFY2, TUBB3, MAPRE1, ADCY10, H3C7, B4GALNT2, KIF5C, ARRDC5, RCC1, SCML2, MCMDC2, RPS25, EPPIN,
SRSF5, UBQLN4, PHGDH, RAB6A, PDCL2, SPAG5, CDY2A, RAB18, ATG5, RPS28, XPO7, SYNGAP1, MOV10L1, PGAM2, OSBP2, IFT70B, H3-5, HFM1, TGIF2LX, RPS27L, SYNJ2, GOLGA7B, DYNLRB2, CATSPERT, ACTG1,
H3-3B, CNGB1, CEP152, SEMG1, ACTN1, MEIOB, DNAAF19, CCDC9, ACRV1, KLC3, DEFB119, PDE4A, FAABTP, TERB1, BIN1, EPG5, GDI2, FES, ULK4, GMNC, CEP57, FBXO43, LY6K, PDE6C, TENT5D,
SNX21, DNAAF3, SPA17, UBA7, H3C13, CCDC180, RAB3B, MYBL1, GOLGB1, HSPA4, CEP126, GSTM3, OR1D2, H1-3, H1-2, SPATA18, SPATA17, DNTT, RGPD5, HNRNPH1, ELSPBP1, SMYD2, TRIM27, CAPZB, MLPH,
TMEM201, CHMP5, DYNLT3, MAGEB4, SLC6A6, AMPH, MEIOSIN, RHOXF2, ZNF706, TOR1A, CEP89, KIF7, KIF18A, USP8, TCHH, HNRNPH2, ZIC2, CEP350, SLC9C2, HSPA4L, EML6, LMNA, SLC9A5, CCNY, CCNYL1,
SAXO1, LRRC37A2, ZMAT4, DAZAP1, ZMYND10, NT5C1B-RDH14, NEK1, SYNDIG1L, CUL4B, SEPTIN8, TULP2, KIF5B, NPHP1, EML3, NME1, TMEM184A, TUB, RAB3D, MEI1, TTLL8, CCDC86, BSG, CACNA1E, GLIPR1L1, PUDP,
RANBP6, BANF2, TDRD9, TPX2, LMNB2, MEAK7, IZUMO4, TP53, TBC1D8B, DYNC2H1, E2F5, HNRNPF, DPY19L1, CATSPERE, RAD21L1, YWHAQ, GLI1, CPEB1, MMUT, HNRNPM, CCDC34, HUWE1, KLC4, NPBWR2, RPAP3,
CADPS, NUDT19, LINC02610, MARCHF11, CCDC3, DNMT3L, LENG8, CSTB, UBB, KCNMB3, PLS3, NUP98, DNAAF4, FSCN1, CETN3, PRDX2, AKT1, HNRNPK, HAUS7, ZP2, STYX, APEX1, ARL11, MAP3K11, PPP1R16A,
DUSP13A, TAPT1, H2AZ1, HPRT1, PDE4B, REC8, FYN, POTEF, RAB5A, LOC102724560, KLHL42, ENDOD1, RSU1, ADAM30, XAGE1A, TMC5, CEP170B, GMNN, DRC11, DHX32, FANK1, SYNCRIP, LAP3

Link: http://amigo.geneontology.org/amigo/term/GO:0002177
